microRNA set: Nitrogen metabolism
Species: Homo sapiens
Database: miEAA, KEGG mature

microRNAs (320):
hsa-let-7a-5p, hsa-let-7b-5p, hsa-let-7e-5p, hsa-let-7f-5p, hsa-miR-1-3p, hsa-miR-101-3p, hsa-miR-103a-3p, hsa-miR-103b, hsa-miR-106a-5p, hsa-miR-106b-5p, hsa-miR-1184, hsa-miR-1200, hsa-miR-122-5p, hsa-miR-1226-3p, hsa-miR-1228-3p, hsa-miR-124-3p, hsa-miR-1255a, hsa-miR-1255b-5p, hsa-miR-1257, hsa-miR-125a-3p, hsa-miR-126-5p, hsa-miR-1262, hsa-miR-1273h-3p, hsa-miR-1273h-5p, hsa-miR-1277-5p,
hsa-miR-1283, hsa-miR-129-5p, hsa-miR-1292-3p, hsa-miR-1298-3p, hsa-miR-1301-3p, hsa-miR-1303, hsa-miR-132-3p, hsa-miR-134-5p, hsa-miR-135a-3p, hsa-miR-142-3p, hsa-miR-143-3p, hsa-miR-144-3p, hsa-miR-146b-3p, hsa-miR-149-3p, hsa-miR-149-5p, hsa-miR-15a-5p, hsa-miR-15b-5p, hsa-miR-16-1-3p, hsa-miR-16-5p, hsa-miR-17-5p, hsa-miR-181b-2-3p, hsa-miR-181b-3p, hsa-miR-1827, hsa-miR-183-5p, hsa-miR-185-5p,
hsa-miR-186-5p, hsa-miR-187-5p, hsa-miR-18a-3p, hsa-miR-18a-5p, hsa-miR-18b-5p, hsa-miR-190a-3p, hsa-miR-1910-3p, hsa-miR-1913, hsa-miR-192-5p, hsa-miR-193b-3p, hsa-miR-195-5p, hsa-miR-196a-5p, hsa-miR-1972, hsa-miR-19b-3p, hsa-miR-200a-5p, hsa-miR-200b-5p, hsa-miR-204-3p, hsa-miR-20a-3p, hsa-miR-20a-5p, hsa-miR-20b-5p, hsa-miR-215-5p, hsa-miR-216a-5p, hsa-miR-217-5p, hsa-miR-224-3p, hsa-miR-2276-5p,
hsa-miR-2277-3p, hsa-miR-2355-3p, hsa-miR-23b-3p, hsa-miR-24-3p, hsa-miR-26a-5p, hsa-miR-26b-5p, hsa-miR-296-3p, hsa-miR-298, hsa-miR-29a-3p, hsa-miR-302a-5p, hsa-miR-30b-3p, hsa-miR-30c-1-3p, hsa-miR-30c-2-3p, hsa-miR-3118, hsa-miR-3121-3p, hsa-miR-3152-3p, hsa-miR-3161, hsa-miR-3164, hsa-miR-3173-5p, hsa-miR-3179, hsa-miR-3185, hsa-miR-3190-5p, hsa-miR-3192-5p, hsa-miR-3198, hsa-miR-3201,
hsa-miR-320a-3p, hsa-miR-320b, hsa-miR-324-3p, hsa-miR-329-3p, hsa-miR-329-5p, hsa-miR-335-5p, hsa-miR-3606-3p, hsa-miR-3609, hsa-miR-3611, hsa-miR-3612, hsa-miR-3614-5p, hsa-miR-362-3p, hsa-miR-3646, hsa-miR-3672, hsa-miR-3678-3p, hsa-miR-3689a-3p, hsa-miR-3689b-3p, hsa-miR-3689c, hsa-miR-369-3p, hsa-miR-3691-5p, hsa-miR-374a-5p, hsa-miR-374b-5p, hsa-miR-376b-5p, hsa-miR-376c-5p, hsa-miR-383-5p,
hsa-miR-3924, hsa-miR-3926, hsa-miR-3929, hsa-miR-3940-3p, hsa-miR-3941, hsa-miR-410-3p, hsa-miR-423-5p, hsa-miR-424-5p, hsa-miR-4252, hsa-miR-4255, hsa-miR-4271, hsa-miR-4309, hsa-miR-4314, hsa-miR-4324, hsa-miR-4418, hsa-miR-4420, hsa-miR-4424, hsa-miR-4433a-3p, hsa-miR-4433b-5p, hsa-miR-4446-5p, hsa-miR-4469, hsa-miR-4477a, hsa-miR-4478, hsa-miR-4481, hsa-miR-4491,
hsa-miR-4511, hsa-miR-4524a-5p, hsa-miR-4524b-5p, hsa-miR-4534, hsa-miR-455-3p, hsa-miR-4646-3p, hsa-miR-4646-5p, hsa-miR-4649-3p, hsa-miR-4653-3p, hsa-miR-4654, hsa-miR-4657, hsa-miR-4660, hsa-miR-4662a-5p, hsa-miR-4682, hsa-miR-4683, hsa-miR-4691-5p, hsa-miR-4694-3p, hsa-miR-4694-5p, hsa-miR-4701-3p, hsa-miR-4708-5p, hsa-miR-4709-3p, hsa-miR-4716-3p, hsa-miR-4722-5p, hsa-miR-4725-3p, hsa-miR-4727-5p,
hsa-miR-4728-5p, hsa-miR-4735-3p, hsa-miR-4738-3p, hsa-miR-4745-5p, hsa-miR-4752, hsa-miR-4755-3p, hsa-miR-4755-5p, hsa-miR-4762-3p, hsa-miR-4768-3p, hsa-miR-4769-5p, hsa-miR-4770, hsa-miR-4772-5p, hsa-miR-4778-5p, hsa-miR-4786-5p, hsa-miR-4789-3p, hsa-miR-4790-3p, hsa-miR-4791, hsa-miR-4793-3p, hsa-miR-4796-3p, hsa-miR-4797-5p, hsa-miR-484, hsa-miR-485-5p, hsa-miR-495-5p, hsa-miR-496, hsa-miR-497-5p,
hsa-miR-5001-3p, hsa-miR-5006-3p, hsa-miR-501-3p, hsa-miR-5011-5p, hsa-miR-502-3p, hsa-miR-503-5p, hsa-miR-504-3p, hsa-miR-5047, hsa-miR-508-5p, hsa-miR-509-3-5p, hsa-miR-509-5p, hsa-miR-511-5p, hsa-miR-513a-3p, hsa-miR-513c-3p, hsa-miR-5187-5p, hsa-miR-519d-3p, hsa-miR-522-3p, hsa-miR-526b-3p, hsa-miR-542-3p, hsa-miR-544b, hsa-miR-548ah-5p, hsa-miR-548av-5p, hsa-miR-548c-3p, hsa-miR-548k, hsa-miR-548l,
hsa-miR-548m, hsa-miR-548s, hsa-miR-549a-3p, hsa-miR-5586-3p, hsa-miR-5692b, hsa-miR-5692c, hsa-miR-5694, hsa-miR-571, hsa-miR-580-3p, hsa-miR-593-5p, hsa-miR-603, hsa-miR-6088, hsa-miR-609, hsa-miR-615-3p, hsa-miR-625-5p, hsa-miR-630, hsa-miR-642a-5p, hsa-miR-646, hsa-miR-6499-3p, hsa-miR-650, hsa-miR-6500-3p, hsa-miR-6511a-5p, hsa-miR-6512-3p, hsa-miR-6514-5p, hsa-miR-6516-5p,
hsa-miR-653-3p, hsa-miR-653-5p, hsa-miR-661, hsa-miR-665, hsa-miR-6720-5p, hsa-miR-6728-5p, hsa-miR-6731-5p, hsa-miR-6736-5p, hsa-miR-6738-3p, hsa-miR-6740-3p, hsa-miR-6742-3p, hsa-miR-6744-5p, hsa-miR-6749-3p, hsa-miR-6771-3p, hsa-miR-6776-5p, hsa-miR-6779-5p, hsa-miR-6780a-5p, hsa-miR-6780b-5p, hsa-miR-6785-5p, hsa-miR-6788-5p, hsa-miR-6792-3p, hsa-miR-6794-5p, hsa-miR-6799-3p, hsa-miR-6799-5p, hsa-miR-6807-3p,
hsa-miR-6807-5p, hsa-miR-6808-5p, hsa-miR-6820-3p, hsa-miR-6838-5p, hsa-miR-6844, hsa-miR-6849-3p, hsa-miR-6864-3p, hsa-miR-6864-5p, hsa-miR-6878-5p, hsa-miR-6883-5p, hsa-miR-6884-5p, hsa-miR-6890-3p, hsa-miR-6892-3p, hsa-miR-6893-5p, hsa-miR-7106-5p, hsa-miR-7151-5p, hsa-miR-7154-5p, hsa-miR-7160-5p, hsa-miR-744-3p, hsa-miR-7515, hsa-miR-759, hsa-miR-766-3p, hsa-miR-7703, hsa-miR-7976, hsa-miR-8054,
hsa-miR-8055, hsa-miR-8056, hsa-miR-8060, hsa-miR-8066, hsa-miR-8082, hsa-miR-8085, hsa-miR-8485, hsa-miR-873-3p, hsa-miR-877-3p, hsa-miR-877-5p, hsa-miR-885-5p, hsa-miR-9-5p, hsa-miR-92a-3p, hsa-miR-93-3p, hsa-miR-93-5p, hsa-miR-937-3p, hsa-miR-940, hsa-miR-98-5p, hsa-miR-99a-5p, hsa-miR-99b-3p
